Relations of Homo sapiens FAM3D in curated interaction databases, through Pathway Commons

FAM3D interacts with CNN1 (BioGRID) [PMID 33961781]; DSCC1 (BioGRID) [PMID 33961781]; GLT8D1 (BioGRID) [PMID 33961781]; HSPA8 (IntAct/BioGRID) [PMID 30021884]; PEX5 (BioGRID) [PMID 33961781]; PKD2 (IntAct/BioGRID) [PMID 26186194, 28514442, 33961781]; SPECC1L (BioGRID) [PMID 33961781].